Sensory exotropia
Homo sapiens, Human Phenotype Ontology gene annotations

A type of divergent strabismus (exotropia) that develops in a poorly seeing eye.

Identifier: HP:0031721
Synonyms: Secondary exotropia
Parent terms: is a Exotropia

Genes with this phenotype in their diseases (1):
- KIF21A (kinesin family member 21A): congenital fibrosis of extraocular muscles type 1 (OMIM:135700)
